Disease: Chronobiology Disorders
Species: Homo sapiens
Database: Comparative Toxicogenomics Database
Identifier: MESH:D021081

Marker or mechanism genes (4):
- SGO1 (shugoshin 1): PMID 25282101
- AHR (aryl hydrocarbon receptor): PMID 23291558
- PPARG (peroxisome proliferator activated receptor gamma): PMID 22899986
- NPAS2 (neuronal PAS domain protein 2): PMID 31284022
